Compound: GSK534911A
Species: Homo sapiens
Database: Probes & Drugs

Targets (7):
- PKN3 (protein kinase N3): inhibitor; biochemical pActivity 5.74
- HSP90B1 (heat shock protein 90 beta family member 1): inhibitor; biochemical pActivity 5.95
- CYP2D6 (cytochrome P450 family 2 subfamily D member 6 (gene/pseudogene)): biochemical pActivity 5.43
- ROCK2 (Rho associated coiled-coil containing protein kinase 2): inhibitor; biochemical pActivity 6.66
- PRKX (protein kinase cAMP-dependent X-linked catalytic subunit): inhibitor; biochemical pActivity 5.88
- CYP3A4 (cytochrome P450 family 3 subfamily A member 4): biochemical pActivity 5.37
- ROCK1 (Rho associated coiled-coil containing protein kinase 1): inhibitor; biochemical pActivity 6.64; cellular pActivity 8.7
